positive regulation of blood vessel endothelial cell proliferation involved in sprouting angiogenesis
Gallus gallus, Gene Ontology annotations

Any process that activates or increases the frequency, rate or extent of blood vessel endothelial cell proliferation involved in sprouting angiogenesis.

Identifier: GO:1903589
Synonyms: up regulation of blood vessel endothelial cell proliferation involved in sprouting angiogenesis; up-regulation of blood vessel endothelial cell proliferation involved in sprouting angiogenesis; upregulation of blood vessel endothelial cell proliferation involved in sprouting angiogenesis
Parent terms: is a positive regulation of endothelial cell proliferation; is a regulation of blood vessel endothelial cell proliferation involved in sprouting angiogenesis
Regulates: positively regulates blood vessel endothelial cell proliferation involved in sprouting angiogenesis
Aspect: biological process
Evidence codes: IBA biological aspect of ancestor; IEA electronic annotation

Genes annotated directly (1):
- JCAD (junctional cadherin 5 associated): involved in, IBA; IEA

Genes annotated directly: involved in, IEA (6):
AGTR1 HMOX1 NUS1 PPP1R16B GATA2 FGFBP1
